regulation of vulval development (GO:0040028)
Caenorhabditis elegans, WormEnrichr library GO Biological Process AutoRIF

Set type: genes linked to the term through PubMed papers that mention both

Genes (260):
acn-1, agef-1, ain-1, ajm-1, alg-1, alx-1, apx-1, arf-1, ark-1, arl-8, atx-2, B0034.1, bar-1, bed-3, cam-1, cdc-42, cdf-1, cdh-3, cdk-1, cdk-8, cdt-1, cdt-2, cec-3, cec-7, ced-10,
ceh-13, ceh-2, ceh-20, cfz-2, che-14, cic-1, cki-1, cki-2, clk-2, cog-1, crp-1, cul-4, cwn-1, cwn-2, cyb-3, cyd-1, cye-1, daf-12, daf-16, daf-18, daf-19, daf-2, daf-9, ddb-1, dhs-31,
dlk-1, dpy-1, dpy-22, dpy-23, dsl-1, efl-1, egl-13, egl-15, egl-17, egl-18, egl-20, egl-26, egl-27, egl-38, egl-43, egl-44, egl-46, egl-5, elt-1, elt-6, emb-4, eor-1, eor-2, epc-1, eri-1,
evl-20, fbf-1, fbf-2, fog-1, fog-3, fos-1, gap-1, gas-1, glr-1, gon-14, gpn-1, ham-3, him-10, him-4, his-24, hlh-28, hlh-29, hlh-8, hpl-1, hpl-2, ifb-2, isp-1, itr-1, jun-1, ksr-1,
lag-1, lag-2, let-19, let-23, let-418, let-60, let-653, lig-4, lin-1, lin-11, lin-12, lin-13, lin-14, lin-15A, lin-15B, lin-17, lin-18, lin-25, lin-26, lin-28, lin-29, lin-3, lin-31, lin-33, lin-35,
lin-36, lin-37, lin-39, lin-40, lin-41, lin-42, lin-44, lin-45, lin-53, lin-54, lin-56, lin-61, lin-65, lin-66, lin-8, lin-9, lip-1, lov-1, lrp-1, lys-1, mab-5, madd-2, mat-3, mel-28, mep-1,
mes-2, mes-3, mes-4, mes-6, mett-10, mev-1, mfsc-1, mig-1, mig-10, mig-14, mig-32, mls-1, mom-2, mom-5, mpk-1, mrpl-36, myo-3, mys-2, nath-10, ncl-1, ndk-1, nhr-23, nhr-25, nhr-43, nhr-67,
nlp-29, nob-1, nud-1, osm-11, pal-1, par-5, pax-2, pax-3, peb-1, pepm-1, pept-1, pes-10, pgl-1, pha-4, pmk-1, prmt-1, pry-1, puf-8, rba-1, rbr-2, ref-1, ref-2, rhi-1, rps-14, rrf-3,
rsef-1, sao-1, sax-7, sek-1, sel-11, sel-12, sel-2, sem-4, sem-5, ser-1, sfa-1, skpt-1, slcr-46.3, sli-1, slr-2, smo-1, smp-1, somi-1, sos-1, spat-3, sptf-3, sqv-1, sqv-3, sqv-4, sqv-7,
sqv-8, sumv-1, sumv-2, sur-2, swsn-2.2, swsn-4, tat-1, tat-2, tat-3, tat-4, tat-5, tat-6, tbx-43, tbx-9, tol-1, trr-1, ubc-18, unc-101, unc-37, unc-39, unc-4, unc-40, unc-53, unc-6, unc-62,
unc-73, vab-23, vps-52, vrk-1, wsp-1, wwp-1, zfp-2, zmp-1, zmp-2, ztf-17
